# ZNF619 (zinc finger protein 619)

Organism: Homo sapiens
Source: ChEA3 tissue library, all tissues
Content: genes co-expressed with the factor in samples of this tissue

Co-expressed genes (300):
C2orf92, TCF23, FBXW10, RP11-307A17.2, PPP5D1P, HCAR1, RP11-386I23.1, OLA1P3, ZBTB8B, AP4S1, RABL2B, HTN1, EPPIN, OPRD1, YWHAQP5, RP5-1000K24.2, USHBP1, GVQW1, KIR3DX1, FOXL2NB, LHFPL5, ZNF19, RP11-153M7.3, AP006285.1, AP006285.2,
CA5A, AC156455.2, PDE6A, HELB, WHAMMP3, CFAP97D1, ZNF793, UPF3A, CRYGN, TCAF2, GABPB2, TMEM213, RP11-44F14.1, ZMYM6, CTC-281F24.3, PLAAT3, LRRC74B, MPV17L, C2orf81, ZNF843, NPFFR1, P2RX5-TAX1BP3, IZUMO2, ZNF570, ZNF99,
CYP3A43, FAM221A, ADGRD2, ZNF556, STPG1, RP11-169L17.3, RP11-455G16.1, BCO2, RP4-701O16.5, CCDC30, TRIM73, MCF2L2, SLC35E3, DNAJC24, PLEKHD1, CEACAM22P, OR7D2, RILPL1, ABCA9, ZNF382, TBX6, CCDC122, AC016712.1, KCNG4, KCTD19,
ZNF385C, LDHAL6CP, RP11-286N22.8, RP11-266I3.1, DRC8, MISFA, MORN3, GTF2IRD2, DFFBP1, PCDHGA8, F2RL3, GTF2IP7, RP1L1, ZNF713, C5AR2, ZNF37A, FAM228B, AC005176.2, KCNV1, TEX9, LYPD5, RP5-961K14.2, CFAP69, CCDC38, GLIPR1L2,
NCMAP, RNFT2, TMEM236, MTFMT, MANSC1, PAAF1, ASB3, RP11-177B4.1, POU5F2, CATSPER2P1, MSANTD1, CFAP92, RP11-15G8.1, RP11-111M22.2, PKD1L2, SPATA6L, RWDD2B, TSLIG3C, TMEM105, ZNF70, RP11-515E23.1, RGS9, SEC14L6, SLC19A4P, ZBTB25,
PLA2G4C, ZNF37BP, ASPA, SLC26A8, ZNF665, C12orf60, CFAP221, CCDC169, MYCBPAP, ZNF626, ZNF442, ZNF674, ZNF774, DYNAP, CTD-2521M24.4, MAGEB10, SLC30A4, KB-1980E6.2, RP1-76C18.1, AACS, TOGARAM2, AP003068.18, CABP4, TIGD1, CTD-3105H18.18,
TAF8, TRAPPC2, DOCK8-AS1, AC110926.4, CTD-2206N4.4, ZNF891, USP9YP3, MTND4P30, RP11-2I17.1, EFCAB5, ALG14, TMEM212, PTGES3L, RP11-648O15.1, CEP76, CYB5R5, ZNF8, OPHN1, RP11-749H20.3, RP11-153I24.5, KIAA2012, ZNF835, STRN3, AP002962.1, OLA1P2,
UNC80, ZNF486, ZNF280D, MRLN, ZNF273, PRSS40A, GNRHR2, NXNL2, ATP8B3, GALR1, SPATA1, AC012454.4, NMNAT1, ARHGAP28, TMC7, CRPPA, HERC2P5, GSTT4, RP11-586D19.1, TOR1AIP2, PABIR3, CATSPERG, RP11-566K19.12, RAB33B, ZBTB8A,
WTIP, RAET1E, HERC2P8, ANKS4B, ASB18, LRRC57, RP11-1016B18.1, TRMT10B, KIF6, STRC, PLIN5, PCDHA9, ABHD1, PCDHA4, CNR2, RP11-74M13.4, POTEC, PKNOX1, RP11-551L14.4, ZNF425, BCL2L15, ZNF347, FBXO48, PACRGL, BCAS4,
LRRTM3, SRD5A1, PDZD7, RP11-252A24.2, DMBT1L1, EIF3EP2, GSTO2, BNIP3P28, CNGA3, SPECC1L-ADORA2A, SAG, SLC14A2, TCTN2, RP1-217P22.2, SLC9A4, ZNF850, NPAP1, RPP14, LINC02898, FAM227A, MDM4, PCDHB1, NPHP3, ZNF471, SGK3,
RP11-475E11.2, ZNF814, ZDHHC15, PSTK, C1orf56, HLA-L, LYRM2, FBXO15, PRKN, GDF5-AS1, INO80C, CRX, DAND5, RPS6KA5, DCDC1, TLCD2, LETM2, EXD1, TSPAN10, IQCF3, RDH13, CCL28, TBXA2R, RP11-229P13.2, CDKL5,
AL354828.2, HTN3, ACOT11, SMIM31, ZNF716, ZNF785, TMEM182, OTUD6A, KCNE4, TMEM52B, CA5B, KLHL33, RP11-820K3.3, DENND2C, MED18, RP11-568K15.1, MKRN9P, C4orf36, ACKR2, FRK, CA6, RBM6, SLC27A5, TMEM192, SNTG1
